# CKAP5

Organism: Homo sapiens
Source: Harmonizome dataset Pathway Commons Protein-Protein Interactions
Set type: interacting protein
Association: protein-protein associations from low-throughput or high-throughput protein-protein interaction data
Measurement: association by data aggregation

cytoskeleton associated protein 5. This gene encodes a cytoskeleton-associated protein which belongs to the TOG/XMAP215 family. The N-terminal half of this protein contains a microtubule-binding domain and the C-terminal half contains a KXGS motif for binding tubulin dimers. This protein has two distinct roles in spindle formation; it protects kinetochore microtubules from depolymerization and plays an essential role in centrosomal microtubule assembly. This protein may be necessary for the proper interaction of microtubules with the cell cortex for directional cell movement. It also plays a role in translation of the myelin basic protein (MBP) mRNA by interacting with heterogeneous nuclear ribonucleoprotein (hnRNP) A2, which associates with MBP. Alternatively spliced transcript variants encoding different isoforms have been identified. [provided by RefSeq, Aug 2011] (NCBI Entrez Gene Database, 9793)

Genes (1977):
PSPC1, DAZAP1, SYK, CSNK2B, PRKCD, NARS1, ACAP2, PDAP1, SPTAN1, EPN1, ATG3, HAUS7, BRD8, AHNAK, SNX4, PPIL4, RBM27, LGMN, TRIP12, GATAD2B, CCND1, TARDBP, RNF2, RPA1, RPS6KA4,
HS2ST1, ARFGEF2, SDF4, SNAPIN, EPB41L5, SMAD2, NFKB2, GDI2, ZNF638, RUVBL1, PSMD1, TRAPPC4, WLS, YEATS4, RANBP17, ARF4, SET, PHLDA2, WDFY3, AP1G1, DYNC1H1, SUGT1, ANAPC7, PPP2R2A, TUBGCP2,
RFC1, ZC3HAV1, NAV3, MED1, CDK2, NAA15, HPSE, ZFPL1, POLRMT, GTF3C5, COMMD3, STEAP3, CPSF6, ILF2, ATP5F1C, NEK9, ACSF2, SRRM1, HSP90B1, NSRP1, EXOC4, AP2B1, RACK1, RANBP1, DGKK,
TRUB1, YBX3, H2BC12L, CDK4, CDK11A, DSP, GBF1, HNRNPL, TTK, USP24, NUP153, YWHAZ, TAOK3, EXOC5, PFKP, SNX13, RPA2, TCP1, SENP3, ZW10, GTF3C2, PES1, TUBA4A, WDR18, CHD7,
RPS9, PSMD3, NUP133, RBM10, CNOT10, MLKL, LBR, LUC7L2, TUBA1C, NXF1, ZC3HC1, POLE2, CLASP1, RAB10, WAPL, TAP2, SLC25A6, PDLIM7, PPP2CA, VAPA, PRKAG1, RAD21, RPS6, EPS15, THOC1,
ATG5, ITGA5, LSM14A, EPB41L2, NCSTN, RPS2, MAGED2, UBA5, RABEP1, SHB, DAP3, MAPK8, UNC45A, MAPK14, XRN2, GEMIN4, ABI1, MMS19, PDCD6IP, CUL1, DDX21, TSR1, POLR2H, MDC1, UMPS,
GPRC5A, BLOC1S2, RPS20, SCAF4, LDHA, RABL6, ILK, ARL15, FSCN1, ROCK2, ADNP, GOLGB1, ACIN1, GOPC, SRP9, ACOT11, ATP6V1C2, CALR, VAMP8, GTF3C4, PLEK2, KARS1, CDK12, ARHGAP1, CPSF4,
EIF4H, PDCD4, LMO7, MRPS12, DNM1L, RARS2, SND1, FGFBP1, ANKRD11, PSMB3, NKIRAS2, DOCK8, MRPS31, COPG2, LENG9, ATP6V1G1, GTPBP10, DDX39B, GBA1, GNB3, RIC8A, KIFC1, FIP1L1, LSM6, ADAM10,
YKT6, VAC14, SIRT7, SEPTIN9, RPS26, MRPS9, RBBP4, SLAIN2, PDZD8, CLNS1A, PSMD11, HNRNPH2, NCK1, TUBB1, CAB39, RNMT, GNAI2, DDX42, RAB23, TWF1, ATG7, NMT1, PIK3C2B, SHOC2, UBL4A,
TFCP2L1, SLIRP, RING1, BRD7, CIRBP, RMND1, LCP1, DOP1B, PCF11, SAMHD1, SLC25A1, RNF130, COPZ1, WASF2, HNRNPLL, SSB, HSPA9, SCAMP2, SHROOM3, KPNB1, TTLL12, LIMS1, PUS1, AIDA, KIF11,
TANC2, ZC3H4, NEU1, EPHA2, ZNF335, DHX15, STIP1, UBAP2L, TUBGCP4, CHP1, KIF2C, SMARCC1, EXOSC10, RPL23, SH3GLB2, NOLC1, XRCC6, PHB2, MPHOSPH10, ARHGAP8, CSK, VPS4A, RPS6KA1, HUWE1, SMAD4,
SUMO1, XPO7, DRG1, ARL8B, SCARB2, RPL13, NOB1, RRAS, SCYL2, PIK3R4, RAB1A, HAUS3, PKN2, RECQL, STAT6, VASP, EIF3D, TRIM24, UBE2N, RAD50, ANXA7, KRT2, PTBP3, SNX7, NHP2,
PSMA6, ABCF3, GNB1, SNW1, DST, PELP1, ARFIP1, PLEKHA2, BABAM1, HMGB1, MYL1, SYNJ2BP, TRMT112, SCFD1, CALM1, LARP1, ATP6V1A, RPLP2, MAPKAPK3, ERLIN2, RRAS2, MSH6, TAF5L, MAP2K7, AGK,
KCTD5, ARF1, GSTK1, IARS1, CLP1, TXN, LRRC59, SP3, CNOT1, CCT3, DEPDC7, ABR, KIF1A, KCTD12, ZWILCH, IQGAP3, NOC4L, MAPRE1, CPSF7, PRDM16, XPO1, SLC3A2, DDX41, LUC7L3, HNRNPA3,
AUH, ARID1A, SOX15, SIGMAR1, CCNB1, RBM17, EHMT2, TSLIG3B, COPS3, TUBB4B, DUS3L, SART1, USP48, PSEN1, CHMP1A, RIMS1, STX4, SFPQ, BAZ1A, KHSRP, POLE, RBM42, SF3B2, EIF3E, PKP3,
CSNK2A1, CLIC5, FASN, MON2, ATP6V0D1, RB1, MED16, PAICS, SNAPC4, VPS26A, NUP37, SEPTIN2, LRBA, HADHA, TACC1, POLDIP3, MYH9, FEN1, KRT1, PTGES3, MTA2, RPS17, PPP5C, ASF1A, NR2C2,
SLC25A5, SRSF9, CDC16, ARFGEF1, NAPA, ATP5F1B, SMC3, CAVIN1, RPS27, CDK5, SH2D3A, TMED10, CNOT12, DNAJB1, SEC23B, RPL37, AP3B1, HKDC1, XPOT, VARS2, IPO4, KCTD2, TMEM109, CALML5, UNC93B1,
EIF4E, CNN2, SH3BP1, TXLNG, CPLX1, DDX50, TUBB3, MSH5, SMARCAD1, NOP53, RABL3, ERCC6L, MRE11, DPY30, CDK9, SMARCC2, EXOC8, HSPA12A, MAPK3, QKI, UBN1, SEH1L, PAK4, ILKAP, NSMCE3,
PAFAH1B2, SKAP1, HNRNPA0, ZCCHC8, CASK, AKR1C1, APEX1, SYNE1, LSM2, LGALS1, STX7, FN1, U2SURP, GUF1, PCBP2, DLD, CFL1, SNRPB, HOOK1, APOBEC3C, AQR, SAFB2, RAB5A, GVINP1, SLC25A22,
FRMPD3, RPS23, SCAF8, NDUFA9, ZBTB7B, RPL32, TRMT1L, PPP1R7, ELMO3, MOB1B, CHMP6, UBE2Q1, TMEM214, USP21, PPM1A, SGPL1, ZBTB7C, HNRNPA1, OXSR1, ZNF326, KANK2, AP1M2, LDLRAP1, PRPS2, GNAQ,
SNAP23, H1-2, SERBP1, MAP2K3, RSF1, SNRPD1, RALY, EHD1, CAPZB, CAPZA1, OLA1, GM2A, INTS1, CHERP, MBD3, MLH1, PLS1, DDX39A, IGF2BP1, STX12, SF1, SMARCD1, SAP130, MRPS27, NGEF,
MELK, HDAC1, RPL31, RAP1A, PTPN9, SETX, EXOSC6, PRRC2A, CCDC124, KRT18, IPO5, SCAF11, EPS8L2, PSMC6, NF2, NDUFA2, SEC22B, SGK3, RPL10A, SEC61B, PRPF8, ECSIT, UBE3C, PARVB, BZW1,
NCAPG, HNRNPM, HLA-B, PYGB, SUB1, GSDME, RHOT1, HSP90AB1, RIN1, ACTR1B, COPB1, GEMIN6, BET1, EPRS1, MYL4, INO80E, SQSTM1, NELFB, HSPA6, BUB1, POLR2B, BROX, MDM2, SPATS2L, LRCH4,
DDX47, PABPN1, DDX56, GSK3B, CANX, HLA-C, MRPS28, RAB35, SNRNP200, PRPF6, NBAS, KLC2, FARSA, SEC23A, ERLIN1, RPL15, TBL1XR1, GSPT1, NAT10, SNRPC, IGF2R, AKAP8, DYNC1LI2, ARAF, PDHB,
STARD10, IPCEF1, TBC1D10B, IK, SNX17, IQGAP2, TOX4, KMT2D, SSR4, EEF1E1, STAT3, G3BP2, HNRNPDL, RAB3GAP2, ENAH, LSM7, ESF1, MARCKS, USP8, GRB2, KIF2A, ALDH8A1, HGS, PSMC2, EIF2B5,
NRG1, PPIG, GOLIM4, DUSP3, UBP1, SEPTIN8, SEC31B, LUC7L, ILF3, FAM120A, USP9X, BIN1, INTS6, CSTF2, TUBA3E, EXOC3, PPP2R1B, ZNF462, CSNK2A2, SF3A1, H1-3, SRP72, RUFY1, RCC1, EXOC7,
SHMT2, VAMP7, JAK1, AFG3L2, PTK2, PNN, MAP2K2, RXRB, RABL2A, EIF3C, TFPI, COG3, YTHDF2, GNA14, FMR1, PTBP2, CCAR1, HSDL2, TUBB6, MRPS23, RFC5, SRC, SLC30A9, PSMB5, XPO4,
STK39, C19orf25, SMC2, KRT5, GNAS, CORO1C, NRBP1, SEPTIN7, KNTC1, KCNAB2, CDK1, RPL14, SCAMP1, TRIM29, VPS39, PDS5A, LRRC1, NTPCR, TEC, ZHX3, NBN, RPS12, SEC24C, RBM26, PSMB2,
CDC5L, MAD1L1, TARS1, CACNA1A, RPA3, ATP5F1A, SRRM2, U2AF1, EBNA1BP2, VPS33B, EIF4G2, H2BC11, HNRNPK, C19orf53, PARVA, PSTPIP2, ZWINT, HIP1, NFATC2, DDX23, NSUN5, ITGA4, PLRG1, CBX3, PABPC1,
BUB3, STK38, GNAI1, FGD4, STX16, TMOD3, OSBPL10, SNX5, HTATSF1, HMGB3, RFX1, NDUFS3, SIN3A, ARL5A, ABCE1, EEFSEC, DOCK6, EEF2, LYN, MPO, RACGAP1, NEK6, MYO1C, CLASP2, IPO9,
CLCN7, PSMD13, ARGLU1, DHX16, GATAD2A, G3BP1, PITPNM1, H4C6, TUBGCP3, THRAP3, ANXA6, HAUS2, ACTG1, PARP4, RPS24, NUCLEOLIN, CCT4, POLD2, CENPV, POLR1A, CDC23, VPS51, MYL12B, TSC1, EPS8L3,
LAD1, PITPNB, UBE2L3, CNPY3, PHF3, HK1, ACOT9, MYO7B, UCHL3, SUPT16H, INTS8, RPSA, PLEKHA5, CSE1L, XPO6, TTC9C, TAF15, MIDEAS, PEG10, NECAP2, ATP6V1E1, AURKA, ANXA3, BMP2K, DPM3,
TOPBP1, IMPDH2, SFT2D2, REPS1, TRAPPC5, PCBP1, DHX38, MAPK7, RIOK1, TRIM25, SEL1L, RPL36, RSU1, MYL6, PLEC, MRPS18C, EIF3M, CPSF3, DCTN1, DKC1, EXOSC5, NDUFB4, MAGEE2, FLII, RFX5,
SF3A2, NCLN, DDX54, PCYOX1, YWHAH, PTCD3, FBL, NME1, PPP4R3A, HIRA, EIF2S2, HNRNPA2B1, CPNE3, RAB33B, RBM3, CELF1, HOOK2, RAB25, IGF2BP3, RPS25, NUP107, ZZZ3, FLOT2, GAPVD1, STX17,
MSN, EIF3A, COX6C, ATP6V1C1, LGR5, SRSF6, HSPA5, LIG3, USO1, SEPTIN14, RPL28, RPS6KA5, INTS13, XPO5, MARK2, NF1, IGF2BP2, RAB8A, LAMP2, DCTN3, PIK3R1, HEXIM2, COLGALT1, DDX17, ULK3,
EVL, MTA3, RASL11A, SIPA1, YWHAE, EPB41L3, FHOD1, EXOSC4, RSL1D1, OSBP, EIF2B3, ATR, RPL3, SHD, CCT5, SCYL1, GNA11, AURKB, COPG1, NCOR1, HIC2, VTI1A, EHHADH, RTCB, ECPAS,
GALE, STX3, CSNK1A1, ATP6V1H, FARP1, FANCD2, UHRF2, WIZ, ARHGEF1, GMPS, DIAPH1, SFI1, HNRNPD, NUP155, PRCC, COL17A1, ANAPC1, ARFRP1, SNAP29, KIF21A, RAB43, MAPKAPK2, PSMB1, ACTR2, NOP14,
EEF1G, RPS4Y1, RPL24, VPS4B, EIF2S1, STOM, GOSR2, MVP, PARP2, OSBPL3, NACA, ALYREF, CPSF1, HLTF, BLM, MOSPD2, RAP1GDS1, RPS6KB2, RPS6KA3, POLR3A, PSMD6, CTNND1, MATR3, HPF1, COG4,
SMC4, ERBIN, ARHGAP18, UPF2, PBRM1, SRP14, RBM15, ACTL6A, STAT5B, KIDINS220, BCCIP, RPS29, SEC61A1, MAD2L1, ADRM1, DCTN2, HADHB, ANAPC2, DNAJC13, EXOC6, CCT8, HMGA1, PSMA2, GIGYF2, CCNB2,
INTS3, SMARCE1, VPS11, AP1B1, CTNNA1, BZW2, BCL7C, DNAJA1, EED, UBC, MRPS35, PDCD10, MRPS11, SNX8, RPS15A, SACM1L, PRPF31, MTDH, USP15, ANKFY1, RFC3, BAZ1B, ACTBL2, PLEKHF2, SLC25A3,
SLFN5, SYMPK, GOSR1, RPP38, DIDO1, GOLPH3L, PRPF4, CCNT1, POLR2C, RFC4, NACC1, GTPBP1, PHLDA3, SRSF7, HMGB2, ASPH, EHD4, NFIC, BAIAP2, COPS5, SNX12, PSMG1, CISD2, PEG3, VPS36,
TFAP4, SEC61G, MAPK13, MACF1, STAT5A, SEC31A, CDC20, SMCHD1, KCNAB1, ATP5PO, TBC1D9B, STAG2, CSTF3, KLC1, LANCL1, RNF17, DIS3, ERCC1, PAK1, GTF3C3, GRK5, TELO2, CLPB, PURA, VIM,
ANXA9, DIMT1, USP19, RPS3, PDCD6, TXLNA, RPS19, DHRS2, AP1S1, CDC42BPG, NCBP1, SRRT, CPT1A, TRMT61A, SUPT5H, MAP2K4, ABL1, YWHAG, DDX46, ELP1, PTPN1, ZNF787, EPS8, TK1, KRT10,
BLOC1S5, SCFD2, VPS29, NUP205, PTK2B, PACSIN2, CORO1B, GPS2, RBBP5, UBE2M, EIF2S3, HCFC1, HEXIM1, PECR, FLNB, NUF2, CLTA, BRD4, H2AC19, STAT1, CSDE1, PSMD2, PPP1CA, XAB2, PLA2G4B,
BCAS2, HELLS, TTC19, MCM6, PRKDC, CIB1, MICU1, AP3M1, TAF9, ARHGAP35, CTCF, PRDX3, GULP1, SPEN, PIP4K2A, RPS8, ANXA4, DDX6, SNX2, RPS3A, FBXO6, MPP2, H1-10, SEPTIN10, TACC3,
COQ8A, PABPC4, DOCK2, SMARCA5, IQGAP1, PI4KA, PSMC3, SRPRA, ATP5PB, SAR1A, ABCF1, IPO7, PLEKHG3, PFKM, MAPK8IP3, ITPK1, HNRNPC, SMU1, H2AZ2, TRMT2A, U2AF2, LARS1, GSTO1, SFT2D3, H2AC1,
POLR3E, POLD3, CSNK1D, VPS25, KIFBP, YIF1A, NEDD1, TRMT6, GAR1, PSMC1, RAB2A, TAGLN2, HNRNPUL2, ENO1, RALA, RALB, NONO, CLN5, MRPS2, BCAP29, TPX2, PCNT, AP2M1, IST1, NCAPH,
NR2F1, ITGAV, SRSF4, BRCA1, AP2A2, MCM4, STX5, EIF2B1, KIF20B, RAB7A, VAMP3, RPL7A, NRAS, CABIN1, AP2A1, AP1G2, DYNC1LI1, PUM1, TAP1, SLC25A4, RHOA, RBM45, PAXIP1, EIF4G1, CDC42,
FUS, TIAL1, VPS16, GOLPH3, EIF3K, TOR1AIP1, HBS1L, TNPO1, EMG1, ERBB3, PSMA5, CWF19L1, PPID, NIPBL, MED4, ETV6, RPL7, RIF1, PIN1, GTF2I, VPS45, SRSF11, RAN, TRIM28, ARAP1,
EXPH5, ATP2A2, EEF1A1, MRPL13, PRAF2, NIBAN2, ANXA5, CTBP1, ATRX, SMN2, NDC80, POLR2E, CNOT3, RRP12, CDC73, TMPO, RAB13, PTP4A1, DNTTIP1, CHD3, GCN1, H1-4, SMARCA2, CDC42SE2, CAND1,
PSMG2, BTAF1, TBC1D4, CHMP5, VPS37B, CPNE1, ACTN4, PRDX6, SNPH, NCAPD2, RAB20, RBMX, G6PD, RPS28, SRP54, TMED1, POLR3C, GPKOW, HSPD1, ABT1, HDAC2, USP10, DNMBP, YARS2, PKM,
FDFT1, MORF4L1, DHX9, HSPG2, ATAD3A, POLR2I, MRPS14, CDKN2AIP, SWAP70, NAT1, ETF1, ACOT13, TRRAP, STARD7, MRPS6, MRTO4, ACLY, YWHAB, QARS, SMC1A, TFAM, ERAL1, TFRC, RFC2, EIF2B4,
STXBP2, TJP2, SF3A3, ACSL5, SF3B5, DDB1, MTCL3, CDK11B, CHCHD1, PRP4K, MYO6, LARP4B, EFTUD2, ANP32B, RPS10, CLOCK, AFG2A, NR2F2, RBM22, TNFAIP8, UBE2S, SLC25A33, RPS15, CAP1, TRIP13,
GLYR1, NUDC, RUVBL2, PLIN3, VPS18, PUS7L, LRRC47, DTYMK, HSPB1, RPL36A, FUBP1, COPE, FYTTD1, EML4, PGAM5, PMF1, DHX30, TNFAIP2, RPS7, PDS5B, POP5, AFDN, LASP1, DDX18, RO60,
TM9SF1, RHOT2, LDHAL6A, MRPS18B, AP3S1, NR2F6, ERGIC1, MEPCE, URGCP, CLTB, RPS4X, FLOT1, PRMT1, NOP58, NDUFA5, GART, RAVER1, ITGB1, BAG6, PPP1R10, TTI1, VRK1, BUB1B, STOML2, MAP1S,
KHDRBS1, IGKC, RAP2B, MAP7, RPL35, LRRK2, PRRC2C, LRP10, SNRPD2, MED12, AIMP2, TPM3, AP3D1, SNRPD3, SPECC1L, NUSAP1, PICK1, CPSF2, DPF2, FAU, ARPC3, MYH10, DTNBP1, RPL11, RAB21,
SF3B4, RAB17, PLOD1, CLIC2, EPB41, LARP4, PWP1, ZFYVE1, DDX19B, TBC1D17, EXOC2, NAPG, PSMC5, SNX15, NSF, NELFA, RHOF, PDLIM5, PITPNA, NCOR2, POLR2A, PSAP, LEMD3, KDM1A, SCP2,
PA2G4, SELENOH, CHRAC1, EIF3H, TLN1, STK24, SPTLC1, PPFIA1, APC, SFXN1, MAP4, DBR1, CHD8, NPM1, HSP90AA1, EIF4A2, SRI, ALDOA, BRD2, ARHGAP17, ARAP3, SEPTIN11, MSH2, RBM4, ESPL1,
SKP1, MTHFD1L, MOGS, TUBG1, PPP6R3, SH3GLB1, TERF2IP, PTPN6, ESYT1, RAD18, EIF2D, EIF5B, HSPA8, CFAP410, DOCK1, ARCN1, HSD17B4, CYFIP1, TOM1, ARID2, CDC42BPB, RPS21, HNRNPH1, YES1, TFCP2,
ANXA11, MCM3, KIF27, MYO1D, ARRB1, GLRX3, SNTB2, ZYX, CCDC50, TP53BP2, ESRRA, SNRPA1, DNM2, DDX19A, CHMP2A, EPHB2, ERGIC2, ARL6IP1, WDR5, RBM14, LMNA, DAB2, UCHL5, APBB1IP, RBX1,
EIF3L, EIF3F, EIF4B, PRKCB, TIA1, HAUS1, NUDT21, LSM12, IRF9, HNRNPU, PCNA, AIMP1, EIF4A1, WASL, RBM39, KLC4, SMARCB1, GLUD1, KIF5B, HTT, VAPB, RHEB, CADPS2, RPL4, RPL27A,
SNRPA, SCRIB, TOP1, GAPDH, AKT1S1, SRSF1, SELENBP1, WASHC4, PLOD3, EIF2B2, TDRD7, ERGIC3, ARF5, HAX1, PDCD5, PUF60, RPL21, PARP1, AJUBA, CCT7, COPA, FXR1, EIF5, MYO1B, NFIA,
WASHC5, SRSF3, LAMTOR3, CHD4, TUBB, PRPF40A, SUPT4H1, SF3B3, CYFIP2, PKNOX1, COMT, EIF4A3, SNRNP40, ACTR1A, TGFBRAP1, ORC2, PNPLA6, KPNA1, CDK3, PLEKHH1, ARHGEF26, DOCK5, RPL22, PRPF19, RAB1B,
NME2, GALC, NOP9, RBM19, LIN7C, EXOC1, RPL26, POLR3D, BCLAF1, FARSB, SNUPN, PHGDH, BLOC1S4, TSN, TTF2, TRAPPC3, SPTBN1, TERF2, SRSF5, EWSR1, HNRNPH3, RAE1, GRIPAP1, VAV2, PLEKHA7,
GEMIN5, ARL2, TDRD5, DYNLRB1, CTNNB1, PTPRN2, SYNE2, ARL8A, LSG1, RAB3GAP1, TPR, RTRAF, H2BC3, TSLIG3A, TKT, SYNCRIP, MARK3, GTPBP4, PHB1, NAAA, RCOR1, HSPA1B, RBM7, ESYT2, RPL12,
RPS13, MRM1, TGM2, MGME1, RAB18, COG5, ASAH1, MCM5, CUX1, PPP1CB, RPL8, CCT6A, ST13, GAA, SMAP2, PPM1D, CTSA, VIPAS39, DIAPH3, NAGLU, SPC25, DDX55, ANXA2, TBC1D1, STAG1,
POLR1C, ERH, RPL38, BYSL, NUP160, RABAC1, RARS1, NOMO2, PICALM, DDX1, RAB9A, YEATS2, DYNC1I2, P4HB, NDUFV2, SMAP1, PTGS2, PUM2, TJP1, RINT1, YBX1, CDIPT, RAB5B, UPF1, THAP1,
ROCK1, RPL29, LSM3, RAB6A, NELFCD, ME2, DMAP1, SUPV3L1, DARS1, RBM12, PLK1, RTN3, SCAMP4, KTI12, MTREX, MRPS34, CDC27, DNAJC9, VPS33A, NUP210, TACC2, PDIA6, SSBP1, BRIX1, GTF2B,
EPPK1, SP1, ECT2, SNX27, HNF4A, KPNA2, KANSL1, ATP6V1D, TP53, RANBP2, ORC3, SNX6, CRYBG1, VPS52, MAPK1, HNRNPF, ALDH1B1, SRP19, MED12L, TUBA1A, DGKQ, CHMP1B, BID, YME1L1, LRPPRC,
H1-5, CAPG, RPS16, PYCR1, SNX1, CHEK1, MPP1, PTBP1, RHOG, GADD45GIP1, LAS1L, AARS1, YWHAQ, EIF3B, RPS11, RPL6, PRKAB1, CSTF1, TRIM21, XRCC5, IGHA1, SSUH2, PFKL, MDN1, RPS5,
CLTC, COPS6, RBBP7, CACYBP, THOC2, CCDC88C, THYN1, CLTCL1, PRKAR2A, ARHGEF2, PELO, SNRPE, SCAMP3, GRTP1, RPL23A, CELF2, USP39, PSMD5, ASPSCR1, VPS35, STX18, PSMC4, STAM, SNU13, ACACA,
FNBP1L, MRPL11, EIF3I, SEM1, MVB12A, ATP6V0C, STRAP, MARS1, WASHC2A, TFB2M, BAG3, ANXA1, PGM3, MYO15B, WASF1, PPT1, WDFY1, ELF2, MTHFD2, YY1, KRT31, CCT2, SNRNP70, STXBP3, ARF6,
DYNLL1, SRPRB, YLPM1, SH3GL2, SHC1, SF3B1, ELAVL1, S100A10, BCAP31, BAG2, FAF1, STAMBPL1, RPN1, PLCG1, FUBP3, SNF8, RPL5, GOLT1B, TLN2, CLINT1, PLEKHA1, KIF4A, PPP2R1A, EIF3G, CKAP4,
POLR2D, ARPC4, CAPRIN1, EEF1B2, ZC3H15, RCC2, FERMT1, SRP68, POGZ, POLD1, BLOC1S1, NOA1, MCM2, MRPS7, APPL2, PUS7, ARHGEF10L, TAF12, COPB2, EDC4, FGD3, LRRC40, FYB1, ARL1, CARD10,
TRAP1, MDH2, MYOF, PPM1B, VCL, CHTF18, PNO1, MBD2, SLC25A11, S100A8, HACD3, ZBTB7A, SLC1A3, ACTA1, DARS2, TAOK1, STAB1, GTF3C1, MTHFD1, ACTB, RAP1B, SNX3, SNRPB2, LAMP1, TUFM,
BLOC1S6, PPP1R9B, WDR33, BUD23, SREK1, USE1, AIFM1, STON2, VPS28, YTHDF3, DDX5, RANGAP1, PLA2G4A, API5, HNRNPR, PGK1, STARD5, NSUN2, PSMD12, RASAL3, RAB14, RAPGEF4, AFG2B, IMP3, RPS14,
FANCI, CAMK2G, IDI1, NAA38, CNP, EGFR, RAB11B, TNK1, RPL13A, USH1C, RPL17, LRWD1, FLNA, KNL1, POLR1G, RNF32-DT, NUP93, TSG101, RPL19, FIG4, CTTN, PRKAA1, PCTP, DDX3X, UHRF1,
MYBBP1A, LDHB, BUD31, CWC15, PRMT5, WRNIP1, RPLP0, MTOR, HIP1R, BNIP1, SIN3B, FASTKD2, SRSF2, SNX9, MORF4L2, POP1, CHD1L, YTHDC2, RPS18, INTS12, USP7, RAB5C, USF2, GOLGA7, IFI16,
TBC1D15, VTA1, PGD, C1QBP, ACTR3, FERMT3, HNRNPAB, GNAI3, METTL13, OSBPL8, FYN, EHMT1, RNH1, HDLBP, OSBPL11, PRPF3, RAC1, ATP6V1B2, DHX8, RAB19, ATM, WASH2P, H3-3A, SNX14, ANLN,
RPP30, NUP50

Link: http://www.ncbi.nlm.nih.gov/gene/9793
